peptidylamidoglycolate lyase activity
Xenopus laevis, Gene Ontology annotations

Catalysis of the reaction: peptidylamidoglycolate = peptidyl amide + glyoxylate.

Identifier: GO:0004598
Parent terms: is a amidine-lyase activity; is a catalytic activity, acting on a protein
Aspect: molecular function
Evidence codes: IEA electronic annotation

Genes annotated directly (2):
- pam.L (peptidylglycine alpha-amidating monooxygenase L homeolog): enables, IEA
- pam.S (peptidylglycine alpha-amidating monooxygenase S homeolog): enables, IEA
